Organism: Homo sapiens
Source: Enrichr library Rare Diseases GeneRIF Gene Lists
Set type: genes associated with a disease
Resource: https://www.ncbi.nlm.nih.gov/gene/about-generif

Genes (17):
SHH, ANOS1, PROK2, SOX2, SOX3, FGFR1, PHF6, HESX1, LHX4, POU1F1, FGF8, NFIX, PROKR2, TAX1BP3, PROP1, LHX2, LHX3

Gene set: Septo-optic dysplasia
